# asymmetry

Organism: Homo sapiens
Source: Harmonizome dataset GeneRIF Biological Term Annotations
Set type: biological term
Association: gene-biological term associations from literature-supported statements describing functions of genes
Measurement: association by literature curation

Genes (36):
ACHE, ADRM1, AR, BDNF, CCNT1, CFL1, CHD7, COMT, DRD4, EGFR, FGF8, GABBR2, GJA1, GJA5, GJC1, HEXIM1, HSD17B10, HTR1A, IGF1R, IRF6, LRRTM1, MIR302A, MLYCD, MTM1, ODAD2,
PCDH11X, PCDH11Y, PCDH12, PKD2, PLA2G2A, SDCBP, SLC4A4, SLC6A3, SLC6A4, TLR5, TTR
